# tRNA-intron endonuclease complex

Organism: Rattus norvegicus
Source: Gene Ontology annotations
Aspect: cellular component
Evidence codes: IBA biological aspect of ancestor; IEA electronic annotation; ISO sequence orthology; ISS sequence or structural similarity

A protein complex that catalyzes the endonucleolytic cleavage of pre-tRNA, producing 5'-hydroxyl and 2',3'-cyclic phosphate termini, and specifically removing the intron.

Genes annotated directly (5):
- Tsen15 (tRNA splicing endonuclease subunit 15): part of, IEA; ISO
- Tsen2 (tRNA splicing endonuclease subunit 2): part of, IEA; IBA; ISO
- Tsen34 (tRNA splicing endonuclease subunit 34): part of, IEA; ISO
- Clp1 (cleavage factor polyribonucleotide kinase subunit 1): part of, ISS; IEA; ISO
- Tsen54 (tRNA splicing endonuclease subunit 54): part of, ISO

Identifier: GO:0000214
Synonyms: SEN complex; tRNA splicing endonuclease complex
Parent terms: is a nuclear protein-containing complex; is a endoribonuclease complex
